Organism: Homo sapiens
Source: miEAA, miRTarBase mature

microRNAs (45):
hsa-miR-6868-3p, hsa-miR-4714-5p, hsa-miR-155-5p, hsa-miR-21-5p, hsa-miR-577, hsa-miR-5585-3p, hsa-miR-550b-3p, hsa-miR-421, hsa-miR-4778-3p, hsa-miR-550a-3p, hsa-miR-6501-5p, hsa-miR-6754-3p, hsa-miR-3135b, hsa-miR-3652, hsa-miR-130a-5p, hsa-miR-23a-3p, hsa-miR-23c, hsa-miR-367-5p, hsa-miR-3664-5p, hsa-miR-514a-5p, hsa-miR-552-3p, hsa-miR-5693, hsa-miR-6837-3p, hsa-miR-4662a-3p, hsa-miR-200c-5p,
hsa-miR-495-3p, hsa-miR-4717-3p, hsa-miR-891a-3p, hsa-miR-4709-5p, hsa-miR-5688, hsa-miR-412-3p, hsa-miR-143-5p, hsa-miR-5698, hsa-miR-34a-5p, hsa-miR-122-5p, hsa-miR-504-3p, hsa-miR-23b-3p, hsa-miR-6499-3p, hsa-miR-125a-3p, hsa-miR-4430, hsa-miR-1248, hsa-miR-744-3p, hsa-miR-1237-3p, hsa-miR-4423-5p, hsa-miR-1267

microRNA set: MTAP
